Organism: Homo sapiens
Source: GeneSigDB
Tissue: Colon
Study organism: Human
Platform: Agilent_HumanGenome
Source paper: PMID 20460542, Table21

Genes (23):
- GRB10 (growth factor receptor bound protein 10)
- ZNF91 (zinc finger protein 91)
- CXCR4 (C-X-C motif chemokine receptor 4)
- ASCL2 (achaete-scute family bHLH transcription factor 2)
- GPC1 (glypican 1)
- ADA (adenosine deaminase)
- ZNF573 (zinc finger protein 573)
- MMP1 (matrix metallopeptidase 1)
- BAMBI (BMP and activin membrane bound inhibitor)
- ZC4H2 (zinc finger C4H2-type containing)
- TUBB2B (tubulin beta 2B class IIb)
- HPN (hepsin)
- EDN2 (endothelin 2)
- MYADM (myeloid associated differentiation marker)
- SOX8 (SRY-box transcription factor 8)
- ADCY9 (adenylate cyclase 9)
- IGFBP7 (insulin like growth factor binding protein 7)
- AUTS2 (activator of transcription and developmental regulator AUTS2)
- PPP1R1B (protein phosphatase 1 regulatory inhibitor subunit 1B)
- KCNQ1 (potassium voltage-gated channel subfamily Q member 1)
- HMGCS2 (3-hydroxy-3-methylglutaryl-CoA synthase 2)
- IGFBP2 (insulin like growth factor binding protein 2)
- SYT13 (synaptotagmin 13)

Signature: Colon_Dessein10_23genes
Table 2. Upregulated genes (fold-change >10) in the metastatic 5M21 and 5F7 primary tumors vs. the nonmetastatic 5F31 xenografts and their corresponding GenBank accession numbers
